Disease: basal ganglia calcification
Species: Danio rerio
Database: Alliance of Genome Resources disease annotations
Description: A basal ganglia disease characterized by the presence of abnormal calcium deposits of unknown cause in the brain; has symptom dementia, psychosis, mood swings and loss of acquired motor skills.
Identifier: DOID:0060230
Synonyms: Fahr disease
Parent terms: is a calcinosis; is a basal ganglia disease
Child terms with annotated genes: Aicardi-Goutieres syndrome (8); immunodeficiency 38 (1)
Evidence codes: IEA electronic annotation

Associated genes (13):
- cmpk2 (cytidine/uridine monophosphate kinase 2): implicated via orthology, IEA based on CMPK2 (Hsa)
- jam2a (junctional adhesion molecule 2a): implicated via orthology, IEA based on JAM2 (Hsa)
- jam2b (junctional adhesion molecule 2b): implicated via orthology, IEA based on JAM2 (Hsa)
- myorg (myogenesis regulating glycosidase): implicated via orthology, IEA based on MYORG (Hsa), Myorg (Mmu)
- naa60 (N-alpha-acetyltransferase 60, NatF catalytic subunit): implicated via orthology, IEA based on NAA60 (Hsa)
- pdgfba (platelet derived growth factor subunit Ba): implicated via orthology, IEA based on PDGFB (Hsa)
- pdgfbb (platelet derived growth factor subunit Bb): implicated via orthology, IEA based on PDGFB (Hsa)
- pdgfrb (platelet-derived growth factor receptor, beta polypeptide): implicated via orthology, IEA based on PDGFRB (Hsa), Pdgfrb (Mmu)
- rrp12 (ribosomal RNA processing 12 homolog): implicated via orthology, IEA based on RRP12 (Hsa)
- si:ch211-117c19.1 (si:ch211-117c19.1): implicated via orthology, IEA based on MYORG (Hsa), Myorg (Mmu)
- slc20a2 (solute carrier family 20 member 2): implicated via orthology, IEA based on SLC20A2 (Hsa), Slc20a2 (Mmu)
- xpr1a (xenotropic and polytropic retrovirus receptor 1a): implicated via orthology, IEA based on XPR1 (Hsa)
- xpr1b (xenotropic and polytropic retrovirus receptor 1b): implicated via orthology, IEA based on XPR1 (Hsa)

Further genes annotated to more specific terms (9):
- samhd1a (SAM domain and HD domain 1a)
- ifih1 (interferon induced with helicase C domain 1)
- isg15 (ISG15 ubiquitin like modifier)
- rnaseh2c (ribonuclease H2, subunit C)
- lsm11 (LSM11, U7 small nuclear RNA associated)
- rnaseh2a (ribonuclease H2, subunit A)
- rnaseh2b (ribonuclease H2, subunit B)
- adar (adenosine deaminase RNA specific)
- plex9.2 (PML-like exon 9.2)
